Human immunodeficiency virus 1 Envelope surface glycoprotein gp160, precursor (gene: env)
Homo sapiens, Enrichr library Virus-Host PPI P-HIPSTer 2020

Set type: human proteins that interact, or are predicted to interact, with a virus or viral protein
Resource: http://phipster.org/

Genes (159):
ADRB2, SKP1, CHRNA5, HAPLN1, ROR2, CHRNA1, GGA2, VCAM1, HNRNPU, ELAVL1, CD8B, CD58, ATM, HSPA4, ARFRP1, SPTAN1, RNF31, EPHA1, ROS1, SFN, AMHR2, UBD, RPRD1B, BRCA1, ZKSCAN3,
B2M, ILK, FLNA, ARF6, SLAMF6, YWHAZ, PKN3, SUMO2, YWHAB, VSTM2B, CHRNB2, NOTCH1, CNTN6, ARL8A, MYOM1, HSPA5, MAG, ARL6, YWHAH, PTPRF, BAG3, STAT1, HHLA2, CXADR, STX7,
SQSTM1, MYOM3, VPS28, ARL13A, MTSS2, SMAD3, CD48, ARRB2, MPZL1, TTN, TREM2, BAG1, IGFN1, CSNK2A1, NPM1, YWHAE, CHRFAM7A, HERVK_113, APP, MXRA8, CLMP, IQCF5, PFDN1, VSIG8, STX10,
KIR3DL3, SNX6, SCN3B, GRB2, AMIGO3, KAT2A, SCN1B, RGS9, ALPK3, ARHGEF38, PICK1, CTNNB1, STK25, CUL3, RB1, CHRNA9, PILRB, SPTBN1, MPZL3, GSK3B, CHRNA2, ESR1, TRGV3, IGSF3, NRG2,
GMIP, CD101, YWHAG, TRIM25, FGFR2, YWHAQ, RBL2, CHRNA7, SRC, ZSCAN9, RAD23B, SCN2B, TCERG1, RBL1, ARHGEF4, IGSF5, PKM, MARVELD2, IGSF8, EP300, CD4, CALM1, MSN, CDON, SNX1,
LRRC4, VSTM4, CREBBP, PXN, TP53, VPREB3, MERTK, USF3, ROCK1, MPZ, SCAF8, VARS1, STAT3, STX6, ICOS, UQCRH, MTSS1, HSPA8, DSCAML1, NRCAM, EZR, GPA33, SMARCA4, JAML, FN1,
ATP1B1, SYNCRIP, CHRNA10, IGF1R, HGS, UBC, CD96, CUL1, CDK2
